KLF7 (KLF transcription factor 7)
Homo sapiens, ChEA3 tissue library, pancreas

Content: genes co-expressed with the factor in samples of this tissue

Co-expressed genes (300):
EP300, CLIP3, SPRED3, ATXN7, KMT2C, SPEN, GATAD2B, RBBP6, CHD2, JMJD1C, PHF21A, USF3, ASH1L, FAM167A, NPM1P30, VEZF1, MASP2, ZNF292, CACNA1C, RP11-382B18.5, HIVEP1, AC131056.6, KANSL1, RP11-289A15.1, AAK1,
SETD2, FCF1P4, PCLO, NAV1, NUTM2HP, ELL2, COX6CP13, MAP1B, LRRTM2, DAO, DNAJC19P5, SOX5, RP11-927P21.12, TSTD2, PCDHGB3, MTND2P2, OLA1P1, REV3L, RICTOR, ASB15, KMT2A, AC004893.10, IKZF4, TAC4, GPATCH2L,
DSCAM, CTD-2339M3.1, RP11-392A14.9, BTBD18, HYDIN2, RP11-382A20.1, RPL12P20, IDI2, UBE2V1P1, ETV6, MTCYBP3, TPM3P1, MTND5P14, RP3-425C14.6, RP11-359I18.1, MBD5, WAC, RP11-182I10.1, MTND1P11, MTND5P26, PRDM2, OCLM, TRIM33, SH3PXD2A, TENM1,
AC069063.2, NCOA1, FRY, RP11-537I16.2, RLIMP1, MTND5P2, EEF1B2P7, HELZ, PCM1, MFSD1P1, BRD10, RP11-571F15.2, HIVEP2, RP11-82O19.2, PSMD8P1, AIG1P1, SETBP1, PTH2R, MAMLD1, PCDHGA7, RP11-274B21.1, GPR75, RP11-573M3.3, TET2, ST18,
GLI3, KCNAB1, LHFPL7, RPRD2, RNF150, RP11-382D8.3, PRR14L, LCOR, CACNA1D, LMCD1, BRD7P4, RP11-852E15.1, ZC3H6, CNOT4, CYP2C8, PER2, LRRC37A3, NIFKP8, CBLB, ANKRD17, IQCN, ZNF275, RP11-834C11.7, HMGB1P23, GS1-531I17.2,
HNRNPA1P68, WDFY2, SUMO2P8, RP11-548H18.2, RSL24D1P8, ATOSA, RP11-328C8.2, PIAS1, RPL7P39, RP11-17P16.2, NPIPB4, CIR1P2, GABRB2, MTND4P14, RP11-697H9.5, NLRP11, RP11-332O19.2, HADHAP1, AC008074.1, GPRIN3, RP11-393I2.2, NSD3, RGS7, MTCO2P11, NEBL,
KB-1907C4.2, ZNF655, LINC01347, SLC10A5, ZNF462, AFF1, DNAJC19P1, REL, EBLN2, GRIA3, NCOA6, TMOD1, RFKP1, PDC, WDR19, SETD5, DTNA, RP5-926E3.1, LRRC37B, LSM3P4, MTCO3P17, LATS1, CTD-2325K12.1, NMNAT2, AC012513.4,
SH3BP5, YLPM1, CTD-2062A1.2, PDZK1P1, AC009060.1, PSMD10P1, CEP68, ZNF101P2, ZNF571, RP11-247I13.6, RUNX1T1, APC, MTND4LP22, MTCYBP32, MTSS1, NPIPB6, ARID1B, GPATCH8, HMGB3P7, DENND4A, AL023875.1, ACNATP, LMOD2, ZNF746, RP11-1113L8.6,
KIAA1217, PBOV1, SEC24B, MARF1, HMGN1P2, HECTD4, ZNF827, MTCO3P2, UBN2, CACNB2, PLEKHA1, RP11-384L8.2, RP13-1056D16.2, DMTF1, AP000687.1, BRAF, RP11-640N20.5, RP11-668G10.2, IFNNP, RP11-648L3.1, TNRC6B, FOXP1, POGZ, KCNJ6, KCNJ9,
SUMO2P14, MTATP6P17, POU2F1, YBX1P8, BACH2, RP11-667K14.8, RP3-406A7.5, RP11-814E24.1, RPL31P20, XRN1, POU6F2, INO80D, ATP8B5P, AC002984.2, ZNF641, MORF4L1P1, MAP2, H1-7, SCMH1, RP11-529H22.1, RP11-174N3.4, RP1-37N7.6, RFX7, CREB3L2, AC004824.1,
AC004824.2, RP5-859I17.3, AP004289.2, KCTD9P5, SLC24A1, PER3, MTND5P15, RP11-986G18.3, RP11-20I6.1, BCL6, ZNF608, MTATP6P11, LRP2BP, RP1-130L23.1, MBNL2, NFASC, MAPK6P3, WDFY3, RP11-383J24.2, RAB36, PPP2R2B, RP11-814E24.3, SMG7, AMMECR1LP1, RP11-30B1.1,
RP11-34H11.6, SCAF4, RALGPS1, BPTF, KCND3, ODAD4, MTND6P32, STXBP1, RP11-271K11.5, ZNF774, NIPBL, VAMP2, PAICSP1, PABPC1P3, RP11-434C1.6, PLGLB1, ARMCX4, GPR135, NDUFA5P2, AC005041.11, MTCO3P44, NF1, MTND4P32, MTRNR2L12, DDX18P5
